# GAGAACU

Organism: Rattus norvegicus
Source: miEAA, miRBase Seed family mature

microRNAs (2):
- rno-miR-146b-5p
- rno-miR-146a-5p
